microRNA set: KATNA1
Species: Homo sapiens
Database: miEAA, miRTarBase mature

microRNAs (1):
hsa-miR-124-3p
